Compounds and their targets, Probes & Drugs
Organism: Homo sapiens

VERONGAMINE: HRH3 (biochemical pActivity 6.3)
PD218470: HRH3 (biochemical pActivity 6.3)
PD179002: HRH3 (biochemical pActivity 6.43; cellular pActivity 7.39)
PD179686: HRH3 (biochemical pActivity 6.47; cellular pActivity 6.57)
PD177182: HRH3 (biochemical pActivity 6.48; cellular pActivity 7.57)
PD179693: HRH3 (biochemical pActivity 6.5)
PD178241: HRH3 (biochemical pActivity 6.55; cellular pActivity 7.02)
PD093052: HRH3 (biochemical pActivity 6.57); SLC6A4 (biochemical pActivity 8.28)
PD178848: HRH3 (biochemical pActivity 6.58; cellular pActivity 6.47)
PD178347: HRH3 (biochemical pActivity 6.58; cellular pActivity 7.7)
PD178284: HRH3 (biochemical pActivity 6.5; cellular pActivity 6.52)
PD178299: HRH3 (biochemical pActivity 6.5; cellular pActivity 7.16)
PD178396: HRH3 (biochemical pActivity 6.62; cellular pActivity 7.5)
PD178344: HRH3 (biochemical pActivity 6.62; cellular pActivity 7.51)
PD178248: HRH3 (biochemical pActivity 6.62; cellular pActivity 7.68)
PD179241: HRH3 (biochemical pActivity 6.64; cellular pActivity 6.4)
PD178353: HRH3 (biochemical pActivity 6.66; cellular pActivity 7.02)
PD178345: HRH3 (biochemical pActivity 6.77; cellular pActivity 7.19)
PD182563: HRH3 (biochemical pActivity 6.8; cellular pActivity 6.64)
PD178237: HRH3 (biochemical pActivity 6.8; cellular pActivity 7.8)
PD178235: HRH3 (biochemical pActivity 6.96; cellular pActivity 7.46)
PD093026: HRH3 (biochemical pActivity 6.97); SLC6A4 (biochemical pActivity 7.92)
PD187317: HRH3 (biochemical pActivity 7.03)
PD242198: HRH3 (biochemical pActivity 7.05; cellular pActivity 7.85)
Des-bromoaplysamine-1: HRH3 (biochemical pActivity 7.05; cellular pActivity 8.0)
PD241857: HRH3 (biochemical pActivity 7.09; cellular pActivity 7.91)
PD182186: HRH3 (biochemical pActivity 7.1)
PD217501: HRH3 (biochemical pActivity 7.14)
PD181993: HRH3 (biochemical pActivity 7.22)
SOPROMIDINE: HRH3 (biochemical pActivity 7.22)
PD241977: HRH3 (biochemical pActivity 7.24)
PD181722: HRH3 (biochemical pActivity 7.26; cellular pActivity 7.57)
PD178346: HRH3 (biochemical pActivity 7.2; cellular pActivity 8.05)
US 20120149731 A1: HRH3 (biochemical pActivity 7.3); HRH1 (biochemical pActivity 7.9)
PD092690: HRH3 (biochemical pActivity 7.34); SLC6A4 (biochemical pActivity 7.47)
PD241817: HRH3 (biochemical pActivity 7.35)
PD242020: HRH3 (biochemical pActivity 7.35)
PD242070: HRH3 (biochemical pActivity 7.35); KCNH2 (biochemical pActivity 4.28)
PD241530: HRH3 (biochemical pActivity 7.36)
PD216742: HRH3 (biochemical pActivity 7.38)
